# Choroidal Neovascularization, Experimental

Organism: Mus musculus
Source: Rat Genome Database disease ontology annotations
Evidence codes: IEP expression pattern; IMP mutant phenotype; ISO sequence orthology

Choroidal neovascularization that is induced in experimental animals by use of laser, hypoxia, or chemical injury.

Genes annotated directly (3):
- Smo (smoothened, frizzled class receptor): treatment, ISO PMID:21063852
- Dll4 (delta like canonical Notch ligand 4): treatment, ISO PMID:21526177
- Serpine1 (serine (or cysteine) peptidase inhibitor, clade E, member 1): IEP PMID:12766088; ISO PMID:11292663 | severity, IMP PMID:12766088 | treatment, ISO PMID:26610445

Identifier: DOID:9006151
Parent terms: is a Choroidal Neovascularization; is a Animal Disease Models
